Organism: Homo sapiens
Source: Harmonizome dataset GeneSigDB Published Gene Signatures
Set type: PubMedID
Association: gene-PubMedID associations by PubMedID of publication reporting gene signature
Measurement: association by data aggregation

Genes (354):
ACP3, ACP6, ACSL5, ADGRE2, AGTR1, ALAS1, ALDH3A2, ALDH8A1, AMPD3, ANGPT2, ANGPTL4, ANK3, ANPEP, ANTXR1, AP1G1, APLP1, APOD, AREG, ARHGAP25, ARHGAP6, ARHGDIB, ATP6V1A, ATP6V1B2, ATP6V1C1, BCL2L1,
BEX1, BID, BIRC3, BLZF1, BMP2, BMP2K, BNIP3L, BPGM, BTN2A2, C1GALT1, CA12, CACNA2D3, CAMK1G, CASP8, CCL20, CCL3, CCR1, CD44, CD58, CD69, CDCP1, CDKN1A, CDKN2A, CDKN2B, CES1,
CHRNA1, CHST11, CHST2, CHST5, CLDN1, CLGN, COL10A1, COLEC10, CORO2B, COX11, CPE, CPM, CRLF3, CRYBG1, CSF2, CSF3, CST1, CST2, CST3, CSTA, CTAG2, CTSB, CTSK, CTSS, CXADR,
CXCL10, CXCL2, CXCL3, CXCL5, CXCL6, CXCL8, CXCR4, CYP1A1, CYP26B1, CYP3A43, CYP3A5, CYP3A7, CYP51A1, DCBLD2, DDX10, DHCR24, DHCR7, DHX32, DIO2, DKK2, DOCK4, DOCK9, DPP4, DUSP3, DUSP4,
DUSP5, DUSP6, EDN1, EGLN1, EGR3, EHF, ENC1, EPB41L1, EPN2, EREG, ESM1, EXOSC4, F2RL1, FAH, FAM8A1, FBXL14, FDFT1, FGF2, FKBP1A, FLRT3, FLT1, G0S2, GABRA2, GAL, GALNT4,
GAS2L1, GCH1, GDF15, GFPT2, GLRX, GLS, GM2A, GMFG, GNS, GRN, H2AC25, H2AC6, H2AC8, H2BC12, H2BC14, H2BC21, H2BC4, H2BC5, H2BC6, H2BC8, H3C4, H4C8, HCLS1, HDAC9, HIPK3,
HK2, HMGCR, HMGCS1, HPCAL1, HRAS, HS2ST1, HSD11B1, HSPA4, ICAM1, IDI1, IDS, IER3, IFI30, IGFBP5, IL13RA2, IL1A, IL1B, IL1RAPL1, IL6, INHBA, IQGAP2, ITGB5, IVL, JUP, KCNJ15,
KCNJ2, KCNN2, KCTD12, KCTD13, KIF3A, KYNU, L1CAM, LAMB4, LAMC2, LAPTM5, LGALS8, LIF, LNPEP, LPIN1, LPXN, LRRC15, LYPLA1, MAD2L1BP, MAFF, MAP1LC3B, MAPK13, MCL1, MKLN1, MKNK2, MME,
MMP1, MMP12, MMP14, MMP3, MOAP1, MRPS12, MSMO1, MTF1, MXI1, MYC, MYO1D, MYOZ2, NAB1, NCDN, NDP, NDST2, NEDD4L, NEFL, NEU1, NFE2L3, NFKBIE, NFYA, NR4A3, NRG1, NRIP3,
NSDHL, NUMB, OGFRL1, OSMR, OTUB2, PCDH9, PCNX1, PDE4B, PDLIM4, PDZK1, PELI1, PFDN2, PHKA1, PHLDA1, PI3, PIGB, PLD1, PLEK2, PLEKHB2, PLK2, PLK3, PODXL, POLR1C, POSTN, PPBP,
PPID, PRF1, PROCR, PRSS2, PRSS3, PSAP, PTGS2, PTPN12, PTPRE, PTPRO, PTX3, PVR, PXN, QPCT, QPRT, RAB22A, RAB29, RAB36, RAB3A, RAC2, RALA, RBP1, RGS5, RHBDF1, RNASET2,
RNF128, RNMT, RRAD, RRN3, RUNX1, SAA1, SAV1, SC5D, SCARB1, SCO2, SEMA3C, SEMA6D, SERPINA1, SERPINB2, SERPINB3, SERPINB7, SERPINB8, SERPIND1, SERPINI1, SGCG, SH3BGR, SHC1, SLC14A1, SLC16A6, SLC20A1,
SLC25A20, SLC26A2, SLC2A6, SLC31A2, SLC35F2, SLC43A3, SLC5A3, SLC6A15, SLC9A1, SLCO4A1, SNCA, SNPH, SOD2, SP100, SP140, SPP1, SPRED2, SPRY2, SQLE, SQOR, SQSTM1, SRPX, STAT4, STC1, STK4,
STXBP1, SVIL, TAF13, TANK, TFAP2C, TFPI2, TGM2, THBD, TIMM10B, TM6SF1, TNFAIP3, TNFRSF10B, TNFRSF10D, TNFSF15, TNIP1, TRIB1, TRIB3, TSGA10, TUSC2, UBE2H, USP12, UXS1, VNN1, YES1, ZNF226,
ZNF354A, ZNF394, ZNF432, ZNF557

Set: 15489886-TableS1a
Study: PMID:15489886
Link: http://genesigdb.org/genesigdb/signaturedetail.jsp?signatureId=15489886-TableS1a
